# common variable immunodeficiency 11

Organism: Danio rerio
Source: Alliance of Genome Resources disease annotations
Evidence codes: IEA electronic annotation

A common variable immunodeficiency that has material basis in homozygous mutation in the IL21 gene on chromosome 4q27.

Associated genes (1):
- il21 (interleukin 21): implicated via orthology, IEA based on IL21 (Hsa)

Identifier: DOID:0081153
Synonyms: CVID11; IMMUNODEFICIENCY, COMMON VARIABLE, 11
Parent terms: is a autosomal recessive disease; is a common variable immunodeficiency
